Organism: Homo sapiens
Source: HGNC gene groups

Members (6):
- PPAT (phosphoribosyl pyrophosphate amidotransferase)
- GART (phosphoribosylglycinamide formyltransferase, phosphoribosylglycinamide synthetase, phosphoribosylaminoimidazole synthetase)
- PAICS (phosphoribosylaminoimidazole carboxylase and phosphoribosylaminoimidazolesuccinocarboxamide synthase)
- PFAS (phosphoribosylformylglycinamidine synthase)
- ADSL (adenylosuccinate lyase)
- ATIC (5-aminoimidazole-4-carboxamide ribonucleotide formyltransferase/IMP cyclohydrolase)

Gene group: Purinosome
References: PMID:28029518.
Identifier: HGNC group 1569
